RIG-I binding
Mus musculus, Gene Ontology annotations

Binding to RIG-I, a cytosolic pattern recognition receptor that initiates an antiviral signaling pathway upon binding to viral RNA.

Identifier: GO:0039552
Synonyms: DDX58 binding; DDX58/RIG-I binding
Parent terms: is a signaling receptor binding
Aspect: molecular function
Evidence codes: IBA biological aspect of ancestor; IEA electronic annotation; ISO sequence orthology; ISS sequence or structural similarity

Genes annotated directly (3):
- Trim25 (tripartite motif-containing 25): enables, IEA; ISO
- Rnf135 (ring finger protein 135): enables, ISS; ISO
- Sec14l1 (SEC14-like lipid binding 1): enables, ISS; IBA; IEA; ISO
